Organism: Homo sapiens
Source: miEAA, NPInter precursor

microRNAs (1):
- hsa-mir-24-1

microRNA set: NONHSAG046801
